# wound healing, spreading of cells (GO:0044319)

Organism: Homo sapiens
Source: miEAA, GO Annotations indirect mature

microRNAs (411):
hsa-let-7b-5p, hsa-let-7g-5p, hsa-miR-1-3p, hsa-miR-100-5p, hsa-miR-101-3p, hsa-miR-103a-2-5p, hsa-miR-106a-5p, hsa-miR-106b-5p, hsa-miR-1204, hsa-miR-1206, hsa-miR-1207-5p, hsa-miR-122-5p, hsa-miR-1227-5p, hsa-miR-122b-5p, hsa-miR-1233-5p, hsa-miR-124-3p, hsa-miR-1252-3p, hsa-miR-125a-3p, hsa-miR-125b-5p, hsa-miR-1277-5p, hsa-miR-128-1-5p, hsa-miR-128-2-5p, hsa-miR-1286, hsa-miR-1297, hsa-miR-1303,
hsa-miR-1304-3p, hsa-miR-1305, hsa-miR-130b-5p, hsa-miR-1321, hsa-miR-133a-5p, hsa-miR-133b, hsa-miR-138-5p, hsa-miR-142-3p, hsa-miR-142-5p, hsa-miR-143-3p, hsa-miR-145-5p, hsa-miR-146a-5p, hsa-miR-146b-5p, hsa-miR-147a, hsa-miR-149-3p, hsa-miR-149-5p, hsa-miR-152-3p, hsa-miR-152-5p, hsa-miR-153-5p, hsa-miR-155-5p, hsa-miR-15b-3p, hsa-miR-15b-5p, hsa-miR-16-5p, hsa-miR-17-5p, hsa-miR-181b-5p,
hsa-miR-1827, hsa-miR-183-5p, hsa-miR-185-5p, hsa-miR-186-5p, hsa-miR-188-5p, hsa-miR-190a-3p, hsa-miR-1910-3p, hsa-miR-1914-5p, hsa-miR-192-3p, hsa-miR-193b-3p, hsa-miR-196a-5p, hsa-miR-197-5p, hsa-miR-198, hsa-miR-199a-3p, hsa-miR-199a-5p, hsa-miR-199b-5p, hsa-miR-200b-3p, hsa-miR-200b-5p, hsa-miR-200c-3p, hsa-miR-203a-3p, hsa-miR-204-5p, hsa-miR-205-5p, hsa-miR-2053, hsa-miR-2054, hsa-miR-20a-3p,
hsa-miR-20a-5p, hsa-miR-20b-5p, hsa-miR-210-3p, hsa-miR-211-5p, hsa-miR-2110, hsa-miR-2113, hsa-miR-216a-5p, hsa-miR-218-5p, hsa-miR-219b-3p, hsa-miR-22-3p, hsa-miR-221-3p, hsa-miR-222-3p, hsa-miR-2278, hsa-miR-23a-3p, hsa-miR-23a-5p, hsa-miR-23b-3p, hsa-miR-23b-5p, hsa-miR-2467-3p, hsa-miR-26a-5p, hsa-miR-26b-3p, hsa-miR-26b-5p, hsa-miR-296-3p, hsa-miR-29a-5p, hsa-miR-302a-3p, hsa-miR-302a-5p,
hsa-miR-302b-3p, hsa-miR-302b-5p, hsa-miR-302c-3p, hsa-miR-302c-5p, hsa-miR-302d-3p, hsa-miR-302d-5p, hsa-miR-302e, hsa-miR-302f, hsa-miR-3064-3p, hsa-miR-3074-5p, hsa-miR-30a-3p, hsa-miR-30a-5p, hsa-miR-30b-5p, hsa-miR-30c-5p, hsa-miR-30d-5p, hsa-miR-30e-5p, hsa-miR-31-3p, hsa-miR-31-5p, hsa-miR-3120-5p, hsa-miR-3121-5p, hsa-miR-3124-3p, hsa-miR-3127-3p, hsa-miR-3132, hsa-miR-3133, hsa-miR-3140-3p,
hsa-miR-3150a-3p, hsa-miR-3175, hsa-miR-3182, hsa-miR-3183, hsa-miR-3187-3p, hsa-miR-320a-3p, hsa-miR-320c, hsa-miR-324-3p, hsa-miR-324-5p, hsa-miR-328-3p, hsa-miR-328-5p, hsa-miR-329-3p, hsa-miR-330-3p, hsa-miR-331-3p, hsa-miR-331-5p, hsa-miR-335-3p, hsa-miR-335-5p, hsa-miR-33a-3p, hsa-miR-340-5p, hsa-miR-34a-5p, hsa-miR-34b-3p, hsa-miR-3529-5p, hsa-miR-3609, hsa-miR-3611, hsa-miR-3612,
hsa-miR-3613-3p, hsa-miR-362-3p, hsa-miR-3622a-3p, hsa-miR-3622b-3p, hsa-miR-363-3p, hsa-miR-3646, hsa-miR-3650, hsa-miR-3663-3p, hsa-miR-3664-3p, hsa-miR-3667-3p, hsa-miR-3678-3p, hsa-miR-3689d, hsa-miR-372-3p, hsa-miR-373-3p, hsa-miR-375-3p, hsa-miR-378a-3p, hsa-miR-379-5p, hsa-miR-3912-5p, hsa-miR-3913-3p, hsa-miR-3929, hsa-miR-3934-5p, hsa-miR-3936, hsa-miR-3941, hsa-miR-3973, hsa-miR-3974,
hsa-miR-425-5p, hsa-miR-4252, hsa-miR-4257, hsa-miR-4260, hsa-miR-4270, hsa-miR-4271, hsa-miR-4289, hsa-miR-4330, hsa-miR-4433a-3p, hsa-miR-4441, hsa-miR-4443, hsa-miR-4446-3p, hsa-miR-4446-5p, hsa-miR-4456, hsa-miR-4465, hsa-miR-4478, hsa-miR-4495, hsa-miR-450a-2-3p, hsa-miR-4510, hsa-miR-4517, hsa-miR-4519, hsa-miR-4520-2-3p, hsa-miR-4520-3p, hsa-miR-4524a-3p, hsa-miR-4524b-3p,
hsa-miR-4529-5p, hsa-miR-455-3p, hsa-miR-4640-5p, hsa-miR-4642, hsa-miR-4645-5p, hsa-miR-4649-3p, hsa-miR-4650-5p, hsa-miR-4652-3p, hsa-miR-4670-3p, hsa-miR-4673, hsa-miR-4675, hsa-miR-4677-3p, hsa-miR-4687-3p, hsa-miR-4691-3p, hsa-miR-4695-5p, hsa-miR-4707-5p, hsa-miR-4715-3p, hsa-miR-4721, hsa-miR-4722-5p, hsa-miR-4723-3p, hsa-miR-4725-3p, hsa-miR-4725-5p, hsa-miR-4726-5p, hsa-miR-4728-5p, hsa-miR-4739,
hsa-miR-4741, hsa-miR-4743-3p, hsa-miR-4747-5p, hsa-miR-4753-3p, hsa-miR-4753-5p, hsa-miR-4755-5p, hsa-miR-4756-5p, hsa-miR-4768-3p, hsa-miR-4776-3p, hsa-miR-4779, hsa-miR-4780, hsa-miR-4789-3p, hsa-miR-4789-5p, hsa-miR-4793-5p, hsa-miR-4796-3p, hsa-miR-4802-3p, hsa-miR-483-3p, hsa-miR-483-5p, hsa-miR-484, hsa-miR-485-5p, hsa-miR-489-3p, hsa-miR-490-3p, hsa-miR-493-3p, hsa-miR-493-5p, hsa-miR-494-3p,
hsa-miR-498-5p, hsa-miR-5006-3p, hsa-miR-5007-3p, hsa-miR-501-5p, hsa-miR-5010-3p, hsa-miR-5011-5p, hsa-miR-504-3p, hsa-miR-504-5p, hsa-miR-506-3p, hsa-miR-5091, hsa-miR-510-5p, hsa-miR-512-3p, hsa-miR-512-5p, hsa-miR-514a-3p, hsa-miR-514b-3p, hsa-miR-515-5p, hsa-miR-5193, hsa-miR-5196-3p, hsa-miR-5196-5p, hsa-miR-519d-3p, hsa-miR-519e-5p, hsa-miR-520a-3p, hsa-miR-520b-3p, hsa-miR-520c-3p, hsa-miR-520d-3p,
hsa-miR-520e-3p, hsa-miR-526b-3p, hsa-miR-541-3p, hsa-miR-548aa, hsa-miR-548ac, hsa-miR-548ah-5p, hsa-miR-548ap-3p, hsa-miR-548bb-3p, hsa-miR-548d-3p, hsa-miR-548h-3p, hsa-miR-548l, hsa-miR-548t-3p, hsa-miR-548z, hsa-miR-552-5p, hsa-miR-5572, hsa-miR-5583-3p, hsa-miR-5585-3p, hsa-miR-5586-3p, hsa-miR-5587-3p, hsa-miR-5590-3p, hsa-miR-568, hsa-miR-5680, hsa-miR-5683, hsa-miR-5690, hsa-miR-5695,
hsa-miR-5696, hsa-miR-5697, hsa-miR-574-5p, hsa-miR-577, hsa-miR-579-3p, hsa-miR-586, hsa-miR-591, hsa-miR-592, hsa-miR-597-5p, hsa-miR-603, hsa-miR-604, hsa-miR-607, hsa-miR-608, hsa-miR-6127, hsa-miR-6129, hsa-miR-6130, hsa-miR-6131, hsa-miR-6133, hsa-miR-615-3p, hsa-miR-622, hsa-miR-623, hsa-miR-630, hsa-miR-634, hsa-miR-647, hsa-miR-6499-3p,
hsa-miR-650, hsa-miR-6501-3p, hsa-miR-6508-3p, hsa-miR-6509-5p, hsa-miR-6511a-5p, hsa-miR-6512-3p, hsa-miR-6516-5p, hsa-miR-654-5p, hsa-miR-660-3p, hsa-miR-664b-3p, hsa-miR-665, hsa-miR-6716-5p, hsa-miR-6720-5p, hsa-miR-6731-5p, hsa-miR-6733-3p, hsa-miR-6734-3p, hsa-miR-6740-3p, hsa-miR-6749-3p, hsa-miR-6754-5p, hsa-miR-6755-5p, hsa-miR-6756-3p, hsa-miR-6762-3p, hsa-miR-6762-5p, hsa-miR-6763-3p, hsa-miR-6763-5p,
hsa-miR-6768-3p, hsa-miR-6769a-5p, hsa-miR-6769b-3p, hsa-miR-6769b-5p, hsa-miR-6774-3p, hsa-miR-6778-5p, hsa-miR-6780b-3p, hsa-miR-6780b-5p, hsa-miR-6785-5p, hsa-miR-6786-3p, hsa-miR-6799-5p, hsa-miR-6800-3p, hsa-miR-6807-5p, hsa-miR-6808-3p, hsa-miR-6808-5p, hsa-miR-6810-5p, hsa-miR-6816-3p, hsa-miR-6818-5p, hsa-miR-6826-3p, hsa-miR-6832-3p, hsa-miR-6845-5p, hsa-miR-6847-5p, hsa-miR-6849-3p, hsa-miR-6851-5p, hsa-miR-6853-3p,
hsa-miR-6857-5p, hsa-miR-6866-3p, hsa-miR-6867-5p, hsa-miR-6868-3p, hsa-miR-6871-3p, hsa-miR-6873-5p, hsa-miR-6877-5p, hsa-miR-6880-5p, hsa-miR-6881-5p, hsa-miR-6883-5p, hsa-miR-6884-5p, hsa-miR-6888-3p, hsa-miR-6893-5p, hsa-miR-7-5p, hsa-miR-708-5p, hsa-miR-7106-3p, hsa-miR-7106-5p, hsa-miR-7110-3p, hsa-miR-7152-5p, hsa-miR-7160-5p, hsa-miR-744-5p, hsa-miR-764, hsa-miR-765, hsa-miR-7844-5p, hsa-miR-7847-3p,
hsa-miR-7973, hsa-miR-7978, hsa-miR-8085, hsa-miR-8485, hsa-miR-873-5p, hsa-miR-92a-2-5p, hsa-miR-92a-3p, hsa-miR-92b-3p, hsa-miR-93-5p, hsa-miR-940, hsa-miR-942-3p
